# negative regulation of phagocytosis

Organism: Candida albicans SC5314
Source: Gene Ontology annotations
Aspect: biological process
Evidence codes: IMP mutant phenotype

Any process that stops, prevents, or reduces the frequency, rate or extent of phagocytosis.

Genes annotated directly (1):
- CHK1 (Chk1p): acts upstream of or within, IMP PMID:20688824

Identifier: GO:0050765
Synonyms: down regulation of phagocytosis; down-regulation of phagocytosis; downregulation of phagocytosis
Parent terms: is a negative regulation of endocytosis; is a regulation of phagocytosis
Regulates: negatively regulates phagocytosis
